Disease: impaired intellectual development and distinctive facial features with or without cardiac defects
Species: Mus musculus
Database: Alliance of Genome Resources disease annotations
Description: A syndromic intellectual disability characterized by mild-to-profound developmental delay, intellectual disability, speech delay, hypotonia, variable congenital heart defects, and distinctive dysmorphic facial features including frontal bossing, upslanting palpebral fissures, depressed nasal bridge with bulbous tip, and macrostomia that has material basis in heterozygous mutation in the MED13L gene on chromosome 12q24.
Identifier: DOID:0070776
Synonyms: Asadollahi-Rauch syndrome; cardiac anomalies - developmental delay - facial dysmorphism syndrome; impaired intellectual development and distinctive facial features with or without cardiac defects; MED13L-related intellectual disability; MED13L syndrome; mental retardation and distinctive facial features with or without cardiac defects
Parent terms: is a autosomal recessive disease; is a syndromic intellectual disability; is a congenital heart disease; is a Facies; is a Craniofacial Abnormalities
Evidence codes: IEA electronic annotation; TAS traceable author statement

Associated genes (1):
- Med13l (mediator complex subunit 13-like): implicated, TAS (Med13l<tm1d(KOMP)Wtsi>) PMID:40919805 | implicated via orthology, IEA based on MED13L (Hsa)
